Organism: Xenopus tropicalis
Source: Gene Ontology annotations
Aspect: biological process
Evidence codes: IEA electronic annotation

Genes annotated directly (1):
- sh2d1a (SH2 domain containing 1A): acts upstream of or within, IEA

GO term: cellular defense response
A defense response that is mediated by cells.
Identifier: GO:0006968
Synonyms: cellular defence response
Parent terms: is a defense response
